Organism: Homo sapiens
Source: DSigDB
Evidence: ChEMBL activity

Targets (3):
- DRD1 (dopamine receptor D1): Potency 8912.5 nM
- KDM4E (lysine demethylase 4E): Potency 25118.9 nM
- BAZ2B (bromodomain adjacent to zinc finger domain 2B): Potency 39810.7 nM

Compound: carvedilol
